Organism: Mus musculus
Source: miEAA, GO Annotations indirect mature

microRNAs (6):
- mmu-miR-146a-5p
- mmu-miR-1a-3p
- mmu-miR-23b-3p
- mmu-miR-451a
- mmu-miR-7b-5p
- mmu-miR-9-5p

microRNA set: ureteric bud morphogenesis (GO:0060675)
